# left auricular region endocardial lining

Organism: Mus musculus
Source: Alliance of Genome Resources curated wild-type expression
Aspect: anatomical structure

Genes expressed here (1):
- Tmsb4x (thymosin, beta 4, X chromosome): (TS16, RNA in situ) PMID:14516662

Identifier: EMAPA:16817
Parent terms: is a common atrial chamber endocardial lining; is a common atrial chamber auricular region endocardial lining; part of left auricular region
